GO term: type III interferon-mediated signaling pathway
Species: Sus scrofa
Database: Gene Ontology annotations
Description: The series of molecular signals initiated by type III interferon binding to its receptor on the surface of a target cell, and ending with the regulation of a downstream cellular process, e.g. transcription. Interferon lambda is the only member of the type III interferon found so far.
Identifier: GO:0038196
Synonyms: type III interferon signaling pathway; type III interferon-activated signaling pathway
Parent terms: is a interferon-mediated signaling pathway; part of cellular response to type III interferon
Aspect: biological process
Evidence codes: IEA electronic annotation

Genes annotated directly (3):
- IFNGR1 (interferon gamma receptor 1): involved in, IEA
- IFNGR2 (interferon gamma receptor 2): involved in, IEA
- IFNG (interferon gamma): involved in, IEA
